Gene set: abnormal intervertebral disk development
Species: Mus musculus (genes given as human orthologs)
Database: Harmonizome dataset MPO Gene-Phenotype Associations
Description: any anomaly in the formation of the cartilaginous and gelatinous structure found between vertebrae (Mammalian Phenotype Ontology, MP_0005229)
Link: http://www.informatics.jax.org/searches/Phat.cgi?id=MP:0005229
Set type: phenotype
Association: gene-phenotype associations from phenotyping studies of knockout mice
Measurement: association by various assays depending on phenotype

Genes (9):
- KIAA1217 (KIAA1217)
- TBX6 (T-box transcription factor 6)
- PAX1 (paired box 1)
- NELL1 (neural EGFL like 1)
- NPR3 (natriuretic peptide receptor 3)
- HES7 (hes family bHLH transcription factor 7)
- CLEC3B (C-type lectin domain family 3 member B)
- TWSG1 (twisted gastrulation BMP signaling modulator 1)
- HSPG2 (heparan sulfate proteoglycan 2)
